response to ionizing radiation (GO:0010212)
Caenorhabditis elegans, WormEnrichr library Coexpression Predicted GO Biological Process 2018

Set type: genes predicted for the term from their co-expression with genes already linked to it

Genes (200):
catp-6 mut-7 clk-2 par-3 dagl-2 elli-1 ama-1 prp-8 C01F1.6 scc-3 isw-1 tbcd-1 srgp-1 rpn-2 eri-1 mut-14 hcp-4 elpc-1 gex-3 zyg-9 npp-14 vha-7 him-6 chl-1 gpa-16
npp-10 aspm-1 uba-1 prg-1 gla-3 ZK973.1 let-99 hira-1 cyp-31A2 pole-1 klp-19 mex-1 sinh-1 imb-3 gon-4 glp-1 ppfr-4 set-9 gld-3 sqv-5 rcor-1 ipla-3 smgl-2 mel-28 cyp-31A3
tat-3 apc-17 znfx-1 cku-70 ego-1 xpd-1 rde-1 tra-2 cpg-1 rga-3 cin-4 crml-1 lem-3 tbc-9 wee-1.3 egg-4 eel-1 mlst-8 K12D12.5 hcp-2 tim-1 hpo-9 puf-8 Y57A10A.31 dna-2
mre-11 psme-4 cpb-3 kca-1 nfx-1 F22G12.4 him-3 plk-2 ocrl-1 let-363 apr-1 daz-1 ect-2 coh-4 smgl-1 xpc-1 dhc-1 vps-16 npp-21 tpp-2 tbck-1 msh-6 him-1 egl-45 puf-3
hsr-9 scc-2 ntl-2.2 ima-1 ced-3 taf-6.2 F26F2.7 R05D3.12 rtel-1 ani-2 T16G12.6 mrp-4 cmtr-1 athp-2 msh-2 spd-5 rnp-8 daf-15 pgap-1 fcho-1 top-3A usp28 scc-1 npp-15 icp-1
orc-1 cep-1 tbc-2 dog-1 aap-1 smg-3 vps-18 par-4 klp-18 ints-1 rrf-3 spd-1 pms-2 let-765 trr-1 polq-1 hcp-1 sep-1 acly-2 rict-1 drh-3 npp-6 drp-1 apc-1 rme-2
gcn-2 npp-9 wago-4 smc-4 rad-50 lin-13 lex-1 met-2 ced-7 coh-3 mus-101 nmy-2 uba-2 npp-7 such-1 F25G6.9 cua-1 F52C6.3 xpf-1 ufd-3 bmk-1 ani-1 wrn-1 atl-1 him-17
luc-7L3 gly-14 sart-3 sel-5 efa-6 ubr-5 msh-5 htp-3 npp-3 ubr-1 vps-11 rod-1 nos-1 lin-36 ints-2 cye-1 C17G10.1 M04F3.5 czw-1 mrp-7 sin-3 ima-2 hrde-1 zwl-1 pold-1
